Relations of Homo sapiens GOSR2 in MSigDB transcription factor motif sets, through Pathway Commons

GOSR2 has its expression controlled by ELK1; XBP1 [PMID 16539657].